Organism: Xenopus laevis
Source: Gene Ontology annotations
Aspect: biological process
Evidence codes: IEA electronic annotation

Genes annotated directly (2):
- uso1.L (USO1 vesicle transport factor L homeolog): acts upstream of or within, IEA
- uso1.S (USO1 vesicle transport factor S homeolog): acts upstream of or within, IEA

GO term: vesicle fusion with Golgi apparatus
The joining of the lipid bilayer membrane around a vesicle to the lipid bilayer membrane around the Golgi.
Identifier: GO:0048280
Parent terms: is a vesicle fusion; is a Golgi organization; part of Golgi vesicle transport
